acute inflammatory response
Canis lupus familiaris, Gene Ontology annotations

Inflammation which comprises a rapid, short-lived, relatively uniform response to acute injury or antigenic challenge and is characterized by accumulations of fluid, plasma proteins, and granulocytic leukocytes. An acute inflammatory response occurs within a matter of minutes or hours, and either resolves within a few days or becomes a chronic inflammatory response.

Identifier: GO:0002526
Parent terms: is a inflammatory response
Child terms with annotated genes: kinin cascade (1); acute inflammatory response to antigenic stimulus (6); acute-phase response (13)
Aspect: biological process
Evidence codes: IBA biological aspect of ancestor; IEA electronic annotation

Genes annotated directly (1):
- NLRP6 (NLR family pyrin domain containing 6): involved in, IBA; IEA

Genes annotated directly: involved in, IEA (4):
- ACVR1 (activin A receptor type 1)
- LOC100685620 (alpha-1-acid glycoprotein 1)
- SCN11A (sodium voltage-gated channel alpha subunit 11)
- SOD3 (superoxide dismutase 3)

Further genes annotated to more specific terms (19):
- AHSG (alpha 2-HS glycoprotein)
- IL1B (interleukin 1 beta)
- IL1A (interleukin 1 alpha)
- ITIH2 (inter-alpha-trypsin inhibitor heavy chain 2)
- FCGR2B (Fc fragment of IgG receptor IIb)
- LBP (lipopolysaccharide binding protein)
- ITIH3 (inter-alpha-trypsin inhibitor heavy chain 3)
- ELANE (elastase, neutrophil expressed)
- CD6 (CD6 molecule)
- LOC751814 (serum amyloid A1)
- FCGR1A (Fc fragment of IgG receptor Ia)
- A0A8I3Q0X8
- ITIH1 (inter-alpha-trypsin inhibitor heavy chain 1)
- LOC478984 (low affinity immunoglobulin gamma Fc region receptor III)
- ITIH5 (inter-alpha-trypsin inhibitor heavy chain 5)
- ITIH4 (inter-alpha-trypsin inhibitor heavy chain 4)
- CRP (C-reactive protein)
- INS (insulin)
- F12 (coagulation factor XII)
